# tRNA methyltransferase complex

Organism: Escherichia coli K-12
Source: Gene Ontology annotations
Aspect: cellular component
Evidence codes: IBA biological aspect of ancestor

A multimeric protein complex involved in the methylation of specific nucleotides in tRNA.

Genes annotated directly (1):
- trmB (tRNA m(7)G46 methyltransferase): part of, IBA

Identifier: GO:0043527
Parent terms: is a methyltransferase complex
